Organism: Xenopus laevis
Source: Gene Ontology annotations
Aspect: molecular function
Evidence codes: ISS sequence or structural similarity

Genes annotated directly (1):
- cdk5.L (cyclin-dependent kinase 5 L homeolog): enables, ISS

GO term: ErbB-2 class receptor binding
Binding to a protein-tyrosine kinase receptor Neu/ErbB-2/HER2.
Identifier: GO:0005176
Synonyms: HER2 receptor binding; Neu receptor binding
Parent terms: is a signaling receptor binding
